Organism: Homo sapiens
Source: Enrichr library lncHUB lncRNA Co-Expression
Set type: genes whose expression correlates most with the named gene across public RNA-seq samples
Resource: https://amp.pharm.mssm.edu/lnchub/

Genes (100):
- GJB1 (gap junction protein beta 1)
- RFC3 (replication factor C subunit 3)
- DSCC1 (DNA replication and sister chromatid cohesion 1)
- DPH2 (diphthamide biosynthesis 2)
- HSPE1 (heat shock protein family E (Hsp10) member 1)
- LHFPL5 (LHFPL tetraspan subfamily member 5)
- MAGEA6 (MAGE family member A6)
- NUFIP1 (nuclear FMR1 interacting protein 1)
- ACSL5 (acyl-CoA synthetase long chain family member 5)
- RNASEH1 (ribonuclease H1)
- TGIF2-RAB5IF (TGIF2-RAB5IF readthrough)
- DNAAF5 (dynein axonemal assembly factor 5)
- ANKS4B (ankyrin repeat and sterile alpha motif domain containing 4B)
- PCYT2 (phosphate cytidylyltransferase 2, ethanolamine)
- PREB (prolactin regulatory element binding)
- HSPE1-MOB4 (HSPE1-MOB4 readthrough)
- SLC25A13 (solute carrier family 25 member 13)
- MAGEA2 (MAGE family member A2)
- MAD2L1 (mitotic arrest deficient 2 like 1)
- MAGEA3 (MAGE family member A3)
- EIF2S2 (eukaryotic translation initiation factor 2 subunit beta)
- EBPL (EBP like)
- CDK8 (cyclin dependent kinase 8)
- TAF9 (TATA-box binding protein associated factor 9)
- VIL1 (villin 1)
- MAGEA12 (MAGE family member A12)
- ZCCHC9 (zinc finger CCHC-type containing 9)
- PGAM5 (PGAM family member 5, mitochondrial serine/threonine protein phosphatase)
- RAB5IF (RAB5 interacting factor)
- DARS2 (aspartyl-tRNA synthetase 2, mitochondrial)
- ABT1 (activator of basal transcription 1)
- SLC26A6 (solute carrier family 26 member 6)
- WDR43 (WD repeat domain 43)
- PARPBP (PARP1 binding protein)
- SRPK1 (SRSF protein kinase 1)
- FBXL6 (F-box and leucine rich repeat protein 6)
- WDR77 (WD repeat domain 77)
- SLC67A2 (solute carrier family 67 member 2)
- MRPL30 (mitochondrial ribosomal protein L30)
- CCNA2 (cyclin A2)
- GMDS (GDP-mannose 4,6-dehydratase)
- CMTM8 (CKLF like MARVEL transmembrane domain containing 8)
- MAGEA2B (MAGE family member A2B)
- MPST (mercaptopyruvate sulfurtransferase)
- WDR12 (WD repeat domain 12)
- MAIP1 (matrix AAA peptidase interacting protein 1)
- CNOT11 (CCR4-NOT transcription complex subunit 11)
- SGO1 (shugoshin 1)
- GGH (gamma-glutamyl hydrolase)
- POU6F2 (POU class 6 homeobox 2)
- ZNF511-PRAP1 (ZNF511-PRAP1 readthrough)
- RNF43 (ring finger protein 43)
- LYAR (Ly1 antibody reactive)
- GPX2 (glutathione peroxidase 2)
- CDCA7 (cell division cycle associated 7)
- FASTKD4 (FASTK mitochondrial RNA regulator 4)
- ALG3 (ALG3 alpha-1,3- mannosyltransferase)
- TGDS (TDP-glucose 4,6-dehydratase)
- TMCO6 (transmembrane and coiled-coil domains 6)
- MARS2 (methionyl-tRNA synthetase 2, mitochondrial)
- NCAPH (non-SMC condensin I complex subunit H)
- MOGAT3 (monoacylglycerol O-acyltransferase 3)
- HNF4A (hepatocyte nuclear factor 4 alpha)
- AURKA (aurora kinase A)
- HMMR (hyaluronan mediated motility receptor)
- FOXA2 (forkhead box A2)
- RPIA (ribose 5-phosphate isomerase A)
- XYLB (xylulokinase)
- CSAG2 (CSAG family member 2)
- BUB1 (BUB1 mitotic checkpoint serine/threonine kinase)
- NUP37 (nucleoporin 37)
- TMEM177 (transmembrane protein 177)
- PRELID3B (PRELI domain containing 3B)
- VARS1 (valyl-tRNA synthetase 1)
- TFB2M (transcription factor B2, mitochondrial)
- NUP35 (nucleoporin 35)
- TBC1D31 (TBC1 domain family member 31)
- ZFP64 (ZFP64 zinc finger protein)
- TAS2R38 (taste 2 receptor member 38)
- MTFR2 (mitochondrial fission regulator 2)
- FSAF1 (40S small subunit processome assembly factor 1)
- TIMCC (TIM double twin CX3C motif chaperone)
- PNO1 (partner of NOB1 homolog)
- SIGMAR1 (sigma receptor chaperone 1)
- POF1B (POF1B actin binding protein)
- CBY2 (chibby family member 2)
- SNRPB (small nuclear ribonucleoprotein polypeptides B and B1)
- TIMM8A (translocase of inner mitochondrial membrane 8A)
- PDSS1 (decaprenyl diphosphate synthase subunit 1)
- CSAG3 (CSAG family member 3)
- CSAG1 (chondrosarcoma associated gene 1)
- RPS7 (ribosomal protein S7)
- SKA3 (spindle and kinetochore associated complex subunit 3)
- OIP5 (Opa interacting protein 5)
- MTIF2 (mitochondrial translational initiation factor 2)
- MLX (MAX dimerization protein MLX)
- BORA (BORA aurora kinase A activator)
- CDC25C (cell division cycle 25C)
- GPR35 (G protein-coupled receptor 35)
- AHCY (adenosylhomocysteinase)

Gene list: LINC02163
